Head and Neck Neoplasms
Homo sapiens, Comparative Toxicogenomics Database

Identifier: MESH:D006258

Marker or mechanism genes (23):
- APOBEC3B (apolipoprotein B mRNA editing enzyme catalytic subunit 3B): PMID 23852168
- TYMS (thymidylate synthetase): PMID 19020767
- PRAME (PRAME nuclear receptor transcriptional regulator): PMID 16179254
- BCL2L1 (BCL2 like 1): PMID 18566236
- STAT6 (signal transducer and activator of transcription 6): PMID 21765211
- GRP (gastrin releasing peptide): PMID 15342401
- XRCC3 (X-ray repair cross complementing 3): PMID 22613844
- TGFA (transforming growth factor alpha): PMID 15342401
- CEBPA (CCAAT enhancer binding protein alpha): PMID 17510391
- BCL2 (BCL2 apoptosis regulator): PMID 18566236
- MAPK1 (mitogen-activated protein kinase 1): PMID 15342401
- AREG (amphiregulin): PMID 15342401
- MAPK3 (mitogen-activated protein kinase 3): PMID 15342401
- FAT1 (FAT atypical cadherin 1): PMID 23354438
- EGFR (epidermal growth factor receptor): PMID 12942316, 15342401, 23917044
- GPX1 (glutathione peroxidase 1): PMID 15557674
- BAP1 (BRCA1 associated deubiquitinase 1): PMID 25231345
- VEGFA (vascular endothelial growth factor A): PMID 16499871
- MAL (mal, T cell differentiation protein (MAL blood group)): PMID 19445022
- RAD51 (RAD51 recombinase): PMID 22613844
- DPYD (dihydropyrimidine dehydrogenase): PMID 19020767
- UROD (uroporphyrinogen decarboxylase): PMID 21270338
- RARB (retinoic acid receptor beta): PMID 17549354

Therapeutic target genes (1):
- CSF3 (colony stimulating factor 3): PMID 7692001
